NONHSAG036038
Homo sapiens, miEAA, NPInter mature

microRNAs (2):
hsa-miR-382-5p, hsa-miR-758-3p
